GO term: striated muscle contraction
Species: Mus musculus
Database: Gene Ontology annotations
Description: A process in which force is generated within striated muscle tissue, resulting in the shortening of the muscle. Force generation involves a chemo-mechanical energy conversion step that is carried out by the actin/myosin complex activity, which generates force through ATP hydrolysis. Striated muscle is a type of muscle in which the repeating units (sarcomeres) of the contractile myofibrils are arranged in registry throughout the cell, resulting in transverse or oblique striations observable at the level of the light microscope.
Identifier: GO:0006941
Synonyms: sarcomeric muscle contraction
Parent terms: is a muscle contraction
Child terms with annotated genes: skeletal muscle contraction (35); cardiac muscle contraction (79)
Aspect: biological process
Evidence codes: IBA biological aspect of ancestor; IDA direct assay; IEA electronic annotation; IGI genetic interaction; IMP mutant phenotype; ISO sequence orthology; NAS non-traceable author statement

Genes annotated directly (64):
- Aldoa (aldolase A, fructose-bisphosphate): involved in, ISO
- Arg2 (arginase type II): acts upstream of or within, IMP PMID:16537391
- Ark2n (arkadia (RNF111) N-terminal like PKA signaling regulator 2N): acts upstream of or within, IDA PMID:35882232; IMP PMID:35882232
- Cacna1s (calcium channel, voltage-dependent, L type, alpha 1S subunit): acts upstream of or within, IMP PMID:1281468
- Dmd (dystrophin, muscular dystrophy): acts upstream of or within, IGI with Large1 PMID:23798567
- Gaa (glucosidase, alpha, acid): acts upstream of or within, IMP (occurs in interosseus muscle of foot) PMID:12115977; IMP PMID:15674828
- Large1 (LARGE xylosyl- and glucuronyltransferase 1): acts upstream of or within, IDA PMID:23222475; IMP PMID:23222475; IGI with Dmd PMID:23798567
- Lmod3 (leiomodin 3 (fetal)): involved in, IEA; ISO
- Myh6 (myosin, heavy polypeptide 6, cardiac muscle, alpha): acts upstream of or within, IMP (occurs in left ventricle cardiac muscle) PMID:10066683; IMP (occurs in cardiac muscle cell; occurs in heart right ventricle) PMID:10074482; IMP (occurs in left ventricle cardiac muscle) PMID:15001446; IMP (occurs in ventricle cardiac muscle) PMID:15001446; 6 more | involved in, IEA; ISO
- Myh7 (myosin, heavy polypeptide 7, cardiac muscle, beta): involved in, IEA; ISO
- Mylk2 (myosin, light polypeptide kinase 2, skeletal muscle): involved in, IBA; IEA; ISO
- Nos1 (nitric oxide synthase 1, neuronal): acts upstream of or within, IMP PMID:16537391
- Pgam2 (phosphoglycerate mutase 2): involved in, IEA; ISO
- Rpl10 (ribosomal protein L10): involved in, NAS PMID:34081545
- Rpl10a (ribosomal protein L10A): involved in, NAS PMID:34081545
- Rpl11 (ribosomal protein L11): involved in, NAS PMID:34081545
- Rpl12 (ribosomal protein L12): involved in, NAS PMID:34081545
- Rpl13 (ribosomal protein L13): involved in, NAS PMID:34081545
- Rpl13a (ribosomal protein L13A): involved in, NAS PMID:34081545
- Rpl14 (ribosomal protein L14): involved in, NAS PMID:34081545
- Rpl15 (ribosomal protein L15): involved in, NAS PMID:34081545
- Rpl17 (ribosomal protein L17): involved in, NAS PMID:34081545
- Rpl18 (ribosomal protein L18): involved in, NAS PMID:34081545
- Rpl18a (ribosomal protein L18A): involved in, NAS PMID:34081545
- Rpl19 (ribosomal protein L19): involved in, NAS PMID:34081545
- Rpl21 (ribosomal protein L21): involved in, NAS PMID:34081545
- Rpl23 (ribosomal protein L23): involved in, NAS PMID:34081545
- Rpl23a (ribosomal protein L23A): involved in, NAS PMID:34081545
- Rpl24 (ribosomal protein L24): involved in, NAS PMID:34081545
- Rpl26 (ribosomal protein L26): involved in, NAS PMID:34081545
- Rpl27 (ribosomal protein L27): involved in, NAS PMID:34081545
- Rpl27a (ribosomal protein L27A): involved in, NAS PMID:34081545
- Rpl28 (ribosomal protein L28): involved in, NAS PMID:34081545
- Rpl29 (ribosomal protein L29): involved in, NAS PMID:34081545
- Rpl30 (ribosomal protein L30): involved in, NAS PMID:34081545
- Rpl31 (ribosomal protein L31): involved in, NAS PMID:34081545
- Rpl32 (ribosomal protein L32): involved in, NAS PMID:34081545
- Rpl34 (ribosomal protein L34): involved in, NAS PMID:34081545
- Rpl35 (ribosomal protein L35): involved in, NAS PMID:34081545
- Rpl35a (ribosomal protein L35A): involved in, NAS PMID:34081545
- Rpl36 (ribosomal protein L36): involved in, NAS PMID:34081545
- Rpl36a (ribosomal protein L36A): involved in, NAS PMID:34081545
- Rpl37 (ribosomal protein L37): involved in, NAS PMID:34081545
- Rpl37a (ribosomal protein L37a): involved in, NAS PMID:34081545
- Rpl38 (ribosomal protein L38): involved in, NAS PMID:34081545
- Rpl39 (ribosomal protein L39): involved in, NAS PMID:34081545
- Rpl3l (ribosomal protein L3-like): involved in, NAS PMID:34081545
- Rpl4 (ribosomal protein L4): involved in, NAS PMID:34081545
- Rpl41 (ribosomal protein L41): involved in, NAS PMID:34081545
- Rpl5 (ribosomal protein L5): involved in, NAS PMID:34081545
- Rpl6 (ribosomal protein L6): involved in, NAS PMID:34081545
- Rpl7 (ribosomal protein L7): involved in, NAS PMID:34081545
- Rpl7a (ribosomal protein L7A): involved in, NAS PMID:34081545
- Rpl8 (ribosomal protein L8): involved in, NAS PMID:34081545
- Rpl9 (ribosomal protein L9): involved in, NAS PMID:34081545
- Rplp0 (ribosomal protein lateral stalk subunit P0): involved in, NAS PMID:34081545
- Rplp1 (ribosomal protein lateral stalk subunit P1): involved in, NAS PMID:34081545
- Rplp2 (ribosomal protein lateral stalk subunit P2): involved in, NAS PMID:34081545
- Ryr1 (ryanodine receptor 1, skeletal muscle): involved in, IBA
- Ryr2 (ryanodine receptor 2, cardiac): involved in, IBA; IEA
- Ryr3 (ryanodine receptor 3): acts upstream of or within, IMP (occurs in diaphragm) PMID:9384575; IMP (occurs in soleus) PMID:9384575; IMP (occurs in extensor digitorum communis) PMID:9384575 | involved in, IBA; IEA
- Tnni3 (troponin I, cardiac 3): acts upstream of or within, IDA PMID:10642551; IDA PMID:11356618
- Uba52 (ubiquitin A-52 residue ribosomal protein fusion product 1): involved in, NAS PMID:34081545
- Vps54 (VPS54 GARP complex subunit): involved in, IMP PMID:10739637; IMP PMID:23872513

Complexes and other annotated entities (1):
- 60S cytosolic large ribosomal subunit, striated muscle variant: involved in, NAS PMID:34081545

Further genes annotated to more specific terms (101):
- Chrne (cholinergic receptor, nicotinic, epsilon polypeptide)
- Tnnc2 (troponin C2, fast)
- Cacna1c (calcium channel, voltage-dependent, L type, alpha 1C subunit)
- Gsn (gelsolin)
- Kcnj2 (potassium inwardly-rectifying channel, subfamily J, member 2)
- Cacna1d (calcium channel, voltage-dependent, L type, alpha 1D subunit)
- Nup155 (nucleoporin 155)
- Chrnd (cholinergic receptor, nicotinic, delta polypeptide)
- Rcsd1 (RCSD domain containing 1)
- Kcnj8 (potassium inwardly-rectifying channel, subfamily J, member 8)
- Chrna1 (cholinergic receptor nicotinic alpha 1 subunit)
- Ank2 (ankyrin 2, brain)
- Pik3ca (phosphatidylinositol-4,5-bisphosphate 3-kinase catalytic subunit alpha)
- Nkx2-5 (NK2 homeobox 5)
- Kcnn2 (potassium intermediate/small conductance calcium-activated channel, subfamily N, member 2)
- Ppp1r13l (protein phosphatase 1, regulatory subunit 13 like)
- Scn1a (sodium channel, voltage-gated, type I, alpha)
- Tpm1 (tropomyosin 1, alpha)
- Mtor (mechanistic target of rapamycin kinase)
- Kcne2 (potassium voltage-gated channel, Isk-related subfamily, gene 2)
- Tnni2 (troponin I, skeletal, fast 2)
- Tnnc1 (troponin C, cardiac/slow skeletal)
- Actc1 (actin, alpha, cardiac muscle 1)
- Chrnb1 (cholinergic receptor nicotinic beta 1 subunit)
- Scn4b (sodium channel, type IV, beta)
- Myl2 (myosin, light polypeptide 2, regulatory, cardiac, slow)
- Sgcd (sarcoglycan, delta (dystrophin-associated glycoprotein))
- Mb (myoglobin)
- Scn1b (sodium channel, voltage-gated, type I, beta)
- Mybpc1 (myosin binding protein C, slow-type)
- Atp1a3 (ATPase, Na+/K+ transporting, alpha 3 polypeptide)
- Hsp90aa1 (heat shock protein 90, alpha (cytosolic), class A member 1)
- Gja5 (gap junction protein, alpha 5)
- Slc9a1 (solute carrier family 9 (sodium/hydrogen exchanger), member 1)
- Snta1 (syntrophin, acidic 1)
- Chrng (cholinergic receptor, nicotinic, gamma polypeptide)
- Smad5 (SMAD family member 5)
- Stac (src homology three (SH3) and cysteine rich domain)
- Kcne5 (potassium voltage-gated channel subfamily E regulatory subunit 5)
- Homer1 (homer scaffolding protein 1)
- Srsf1 (serine and arginine-rich splicing factor 1)
- Atp8a2 (ATPase, aminophospholipid transporter-like, class I, type 8A, member 2)
- Mybpc3 (myosin binding protein C, cardiac)
- Met (met proto-oncogene, receptor tyrosine kinase)
- Eef2 (eukaryotic translation elongation factor 2)
- Kcna5 (potassium voltage-gated channel, shaker-related subfamily, member 5)
- Vegfb (vascular endothelial growth factor B)
- Zfas1 (zinc finger, NFX1-type containing 1, antisense RNA 1)
- Myl4 (myosin, light polypeptide 4)
- Kcne1 (potassium voltage-gated channel, Isk-related subfamily, member 1)
- Tnnt2 (troponin T2, cardiac)
- Grk2 (G protein-coupled receptor kinase 2)
- Slc8a1 (solute carrier family 8 (sodium/calcium exchanger), member 1)
- Camk2d (calcium/calmodulin-dependent protein kinase II, delta)
- Casq2 (calsequestrin 2)
- Cacnb2 (calcium channel, voltage-dependent, beta 2 subunit)
- Kcnd3 (potassium voltage-gated channel, Shal-related family, member 3)
- Csrp3 (cysteine and glycine-rich protein 3)
- Kcnh2 (potassium voltage-gated channel, subfamily H (eag-related), member 2)
- Myl3 (myosin, light polypeptide 3)
- Ddit3 (DNA-damage inducible transcript 3)
- Tnni1 (troponin I, skeletal, slow 1)
- Ca3 (carbonic anhydrase 3)
- Ccdc78 (coiled-coil domain containing 78)
- Ttn (titin)
- Uty (ubiquitously transcribed tetratricopeptide repeat containing, Y-linked)
- Gpd1l (glycerol-3-phosphate dehydrogenase 1-like)
- Adrb2 (adrenergic receptor, beta 2)
- Tnnt3 (troponin T3, skeletal, fast)
- Synm (synemin, intermediate filament protein)
- Psen2 (presenilin 2)
- Nedd4l (neural precursor cell expressed, developmentally down-regulated gene 4-like)
- Kcne3 (potassium voltage-gated channel, Isk-related subfamily, gene 3)
- Tnnt1 (troponin T1, skeletal, slow)
- Scn2b (sodium channel, voltage-gated, type II, beta)
- Jsrp1 (junctional sarcoplasmic reticulum protein 1)
- Atp1b1 (ATPase, Na+/K+ transporting, beta 1 polypeptide)
- Map2k3 (mitogen-activated protein kinase kinase 3)
- Kcne4 (potassium voltage-gated channel, Isk-related subfamily, gene 4)
- Cacna2d1 (calcium channel, voltage-dependent, alpha2/delta subunit 1)
- Abcc9 (ATP-binding cassette, sub-family C member 9)
- 3425401B19Rik (RIKEN cDNA 3425401B19 gene)
- Stac3 (SH3 and cysteine rich domain 3)
- Scn3b (sodium channel, voltage-gated, type III, beta)
- Myh3 (myosin, heavy polypeptide 3, skeletal muscle, embryonic)
- Scn5a (sodium channel, voltage-gated, type V, alpha)
- Cav3 (caveolin 3)
- Tcap (titin-cap)
- Dlg1 (discs large MAGUK scaffold protein 1)
- Kcnq1 (potassium voltage-gated channel, subfamily Q, member 1)
- Stac2 (SH3 and cysteine rich domain 2)
- Dmpk (dystrophia myotonica-protein kinase)
- Klk1b1 (kallikrein 1-related peptidase b1)
- Myh8 (myosin, heavy polypeptide 8, skeletal muscle, perinatal)
- Myh14 (myosin, heavy polypeptide 14)
- Myl1 (myosin, light polypeptide 1)
- Selenon (selenoprotein N)
- Map2k6 (mitogen-activated protein kinase kinase 6)
- Kcnj5 (potassium inwardly-rectifying channel, subfamily J, member 5)
- Cxcr4 (C-X-C motif chemokine receptor 4)
- Pkp2 (plakophilin 2)
